Organism: Homo sapiens
Source: DSigDB
Evidence: approved drug, PubChem bioassay activity

Targets (10):
- AHR (aryl hydrocarbon receptor): AhR Potency (uM) 10.5909 uM
- AR (androgen receptor): AR Potency (uM) 26.6032 uM
- CYP19A1 (cytochrome P450 family 19 subfamily A member 1): Potency 2.6603 uM
- CYP3A4 (cytochrome P450 family 3 subfamily A member 4): Potency 0.1995 uM
- ESR1 (estrogen receptor 1): Potency 11.8832 uM; ER Potency (uM) 19.5704 uM
- HSPB1 (heat shock protein family B (small) member 1): Ratio Potency (uM) 29.847 uM
- MDM2 (MDM2 proto-oncogene)
- MDM4 (MDM4 regulator of p53)
- PPP1CA (protein phosphatase 1 catalytic subunit alpha)
- UBE2N (ubiquitin conjugating enzyme E2 N)

Compound: Oxiconazole nitrate
